Phenotype: abnormal ilium body morphology
Species: Mus musculus
Database: Mouse Genome Informatics, Mammalian Phenotype annotations of single-gene genotypes
Description: any structural anomaly of the thick lower part (base) of the ilium that forms about the upper two-fifths of the acetabulum; its external surface is partly articular, partly non-articular; the articular segment forms part of the lunate surface of the acetabulum, the non-articular portion contributes to the acetabular fossa; the internal surface of the body is part of the wall of the lesser pelvis and gives origin to some fibers of the obturator internus; below, it is continuous with the pelvic surfaces of the ischium and pubis, only a faint line indicating the place of union
Identifier: MP:0030850
Synonyms: abnormal iliac bone body morphology
Parent terms: is a abnormal ilium morphology

Genes whose perturbation gives this phenotype (1):
- Ifitm5 (interferon induced transmembrane protein 5): Ifitm5<tm1Nha>/Ifitm5<tm1Nha> PMID:20838829
